HOXD1 (Homo sapiens): relations recorded in curated interaction databases

HOXD1 interacts with HOXB1 (BioGRID) [PMID 33961781]; HOXC9 (IntAct/BioGRID) [PMID 20211142].